DNA-templated transcription initiation
Candida albicans SC5314, Gene Ontology annotations

The initial step of transcription, consisting of the assembly of the RNA polymerase preinitiation complex (PIC) at a gene promoter, as well as the formation of the first few bonds of the RNA transcript. Transcription initiation includes abortive initiation events, which occur when the first few nucleotides are repeatedly synthesized and then released, and ends when promoter clearance takes place.

Identifier: GO:0006352
Synonyms: DNA-dependent RNA polymerase complex assembly at promoter; DNA-dependent transcription, initiation; DNA-templated transcription, initiation; initiation of DNA-dependent transcription; initiation of transcription, DNA-dependent
Parent terms: is a RNA biosynthetic process; part of DNA-templated transcription
Child terms with annotated genes: DNA-templated transcriptional start site selection (2); transcription initiation at RNA polymerase I promoter (7); transcription initiation at RNA polymerase II promoter (41); transcription initiation at RNA polymerase III promoter (9); transcription initiation at mitochondrial promoter (2); transcription preinitiation complex assembly (16)
Aspect: biological process
Evidence codes: IBA biological aspect of ancestor; IEA electronic annotation

Genes annotated directly: acts upstream of or within, IEA (11):
RPB4 CAALFM_C107810CA CAALFM_C504990WA TAF10 TAF12L CAALFM_C105230WA CAALFM_C503830CA TAF12 RPB7 TAF4 CAALFM_CR01950WA

Genes annotated directly: involved in, IBA (4):
BRF1 SUA71 SUA72 TBP1

Further genes annotated to more specific terms (44):
- CAALFM_C101590CA (DNA-directed RNA polymerase II subunit RPB2)
- CAALFM_C101820CA (TFIIH complex kinase subunit)
- CAALFM_C504640CA (uncharacterized protein)
- RPO21 (DNA-directed RNA polymerase II subunit RPB1)
- CAALFM_C103360WA (chromatin-remodeling ATPase)
- CAALFM_CR04450CA (chromatin modification protein)
- GCN5 (histone acetyltransferase)
- CAALFM_C112820CA (DNA-directed RNA polymerase core subunit)
- MED19 (Med19p)
- CAALFM_C207200WA (DNA-directed RNA polymerase II core subunit)
- CAALFM_C701400CA (uncharacterized protein)
- TSM1 (Tsm1p)
- RPO41 (DNA-directed RNA polymerase)
- CAALFM_C202630WA (uncharacterized protein)
- CAALFM_C401910WA (transcription factor TFIIIC subunit)
- NCB2 (negative cofactor 2 transcription regulator complex subunit)
- CAALFM_C210680WA (uncharacterized protein)
- CAALFM_C201490CA (TFIIH/NER complex subunit)
- CAALFM_C404120CA (TFIIH/NER complex subunit)
- CAALFM_C110120CA (transcription factor TFIIE subunit)
- CAALFM_C403040WA (DNA-directed RNA polymerase core subunit)
- CAALFM_C201070WA (DNA-directed RNA polymerase I subunit)
- RPB11 (DNA-directed RNA polymerase II core subunit)
- CAALFM_CR01420WA (transcription factor TFIIIB subunit)
- TAF60 (Taf60p)
- KIN28
- CAALFM_C202120WA (RNA polymerase specificity factor)
- CAALFM_C404510WA (transcription factor TFIIIC subunit)
- RRN3 (rDNA-binding RNA polymerase I transcriptional factor)
- TAF145 (Taf145p)
- TFC4 (transcription factor TFIIIC subunit)
- CAALFM_CR02970CA (TFIIH/NER complex ATPase/helicase subunit)
- CAALFM_C303930WA (uncharacterized protein)
- CAALFM_C600640CA (TFIIH/NER complex subunit)
- TFG1 (transcription factor IIF subunit)
- CAALFM_C202500WA (TATA-binding protein-associated factor TAF7)
- TFA1 (transcription factor TFIIE subunit)
- CAALFM_C110920WA (transcription factor TFIIIC subunit)
- RRN11 (Rrn11p)
- CAALFM_C200220CA (transcription factor IIF subunit)
- PZF1 (Pzf1p)
- TAF19 (Taf19p)
- TOA2 (transcription initiation factor IIA subunit gamma)
- CAALFM_CR05560WA (TFIIH/NER complex subunit)
